TG(24:1(15Z)/24:0/18:4(6Z,9Z,12Z,15Z))
Homo sapiens, Harmonizome dataset HMDB Metabolites of Enzymes

Link: http://www.hmdb.ca/metabolites/HMDB52023
Set type: metabolite
Association: protein-metabolite associations by manual literature curation
Measurement: association by literature curation

Genes (34):
APOA1, APOA4, APOA5, APOB, APOC3, APOE, CD36, CEL, CES1, CETP, CPT1A, CPT1B, CPT2, DGAT1, DGAT2, LIPA, LIPC, LIPE, LIPF, LIPG, LPL, MGLL, MOGAT1, MOGAT2, MOGAT3,
MTTP, P4HB, PLB1, PNLIP, PNLIPRP1, PNLIPRP2, PNPLA3, PNPLA4, SLC27A1
